# ZNF486 (zinc finger protein 486)

Organism: Homo sapiens
Source: ChEA3 tissue library, muscle
Content: genes co-expressed with the factor in samples of this tissue

Co-expressed genes (300):
ZNF43, ZNF826P, ZNF626, ZNF675, NEK5, ZNF85, ZNF430, ZNF93, ZNF681, ZNF492, ZNF813, ZNF726, SDR42E1, ZFP82, ANKRD30B, DDX25, DNAH9, KCNG4, AP005901.1, LCN15, ZNF107, TMEM67, ZNF876P, ZNF737, ZNF616,
MOGAT3, ZNF665, FBXO36, TRNT1, RP5-1063M23.3, ANKRD62, ZNF708, STRC, TMPRSS11BNL, MS4A10, TRAPPC2, ACOXL, CFAP221, SEC14L6, HAMP, KRABD5, RP11-586D19.1, DDX18, CFAP97D1, ZNF439, CRX, ZNF667, CIBAR1P2, XKR5, ZNF225,
PDCD6IPP2, HERC2P4, UGT2B15, MRPS17P1, ZNF8, LINC02898, ZNF682, VWA5B1, ZNF766, METTL6, ESCO2, ZC3H12B, AP006285.1, AP006285.2, AC017081.1, AC017081.3, BCL2L15, ADAM3A, UGT1A1, ZNF320, ERICH3, PPP5D1P, PPIP5K2, RP11-526A4.1, AMD1P4,
ZNF829, NANOG, ZNF677, SLC28A2, TBC1D30, SYCP1, OR7E94P, LRRC74B, RPGRIP1L, SANBR, ACKR2, RP11-402K9.1, GSTCD, CCDC144CP, ZNF382, ZNF490, GPR26, ZNF765, ZNF28, ATG10, STMND1, TTC6, NLRP12, POTEI, MORN3,
PTPN2, PRLHR, FAM227A, ZNF347, RSPH3, KLRK1, AICDA, ZNF714, PXYLP1, RP5-1000K24.2, LY9, RP11-52B19.10, NME7, HTRA4, ZNF254, MYCBPAP, ZNF850, CEP41, LCTL, IZUMO1, ZNF101, EIF4E, CLEC2D, AL023875.1, TYW5,
CRYBB2P1, FAAP24, POU5F1B, ZNF429, ZNF557, SPATA31C1, DRAXIN, ZNF200, PRR19, DISP2, NAPG, ANKS4B, KLK10, PUS7L, SLC4A8, CYP4F8, ZNF483, ZNF570, TEX10, TSPAN10, KCNAB3, AC073333.1, ZNF124, STXBP4, SHC4,
PCDHA9, CORO2A, LRRD1, NPFFR1, BCAS4, ZNF257, HTN3, KCNJ15, GPALPP1, MED17, FER, EPPIN, CNOT2, ZNF90, ZNF426, NOX5, TVP23A, ZNF66, ZBTB8B, DNAH7, RP11-153I24.5, FFAR1, CCDC150, NWD1, RHBG,
PRAM1, TAS2R4, ZNF99, ZNF321P, ZNF141, AF111168.1, CGAS, COX6B2, TLR10, C2orf81, LPAL2, WHAMMP3, RP11-749H20.3, CCR4, CYP27C1, RP11-15G8.1, AP002962.1, ZNF713, HMGB1P39, AC111200.2, ZNF595, LRRC57, MOSPD2, PIPSL, CLCN2,
RP11-570L14.1, AARD, HSD17B2, PROSER3, GRHL1, MAP3K13, SPIRE2, GLRA3, RP11-566K19.12, TSLIG3C, EPS15P1, HSD17B7, TMEM78, ZNF440, ALPK1, ABCB9, SPC25, METTL8, FCRL2, SACK1F, RP11-583F2.1, EYS, MMS22L, ZNF157, TMEM170A,
ZNF549, EFHC1, ZNF724, PARP11, SLC35A5, KHDC1, TSSC2, ONECUT3, CCDC90B, ZNF624, CCDC38, TERB1, ZFP42, AC105339.1, PRDM5, PTPN7, KCNV1, ZNF578, SLC25A53, TRMT10B, DIRAS2, C9orf85, TTC16, RP11-849H4.2, ZNF286B,
MACC1, SCLY, UGGT2, RPLP0P2, HELB, ZNF100, MPLKIP, LIPC, ZNF621, SVOP, DNAJC10, TMEM68, ZBTB8A, TMPRSS12, CDKL5, SCART1, ZNF506, H2BC26, SLC38A6, IRAK1BP1, PMCHL1, USP8, XRCC2, CNGB1, ZNF611,
MEIOC, RP11-47I22.4, ADGRE4P, ZNF208, ZNF674, CEP57L1, ZDHHC15, ZNF525, BICDL1, ZKSCAN3, RAB11FIP4, GYG2P1, ZNF660, SNTN, GSG1, SPP2, ZNF701, ZNF431, PLPP2, PIGL, GTF2IP7, ZNF493, ARHGAP15, ADH4, MAP3K15
